# Alveolitis, Fibrosing

Organism: Homo sapiens
Source: DisGeNET, all sources
Class: Disease or Syndrome

Score 0.3 or more (83):
- CXCL8 (C-X-C motif chemokine ligand 8)
- FN1 (fibronectin 1)
- IL1B (interleukin 1 beta)
- IL1RN (interleukin 1 receptor antagonist)
- SERPINA1 (serpin family A member 1)
- TNF (tumor necrosis factor)
- ABCA3 (ATP binding cassette subfamily A member 3)
- ACTA2 (actin alpha 2, smooth muscle)
- PARP1 (poly(ADP-ribose) polymerase 1)
- AGT (angiotensinogen)
- AREG (amphiregulin)
- BMP7 (bone morphogenetic protein 7)
- CALCA (calcitonin related polypeptide alpha)
- CAT (catalase)
- CEBPA (CCAAT enhancer binding protein alpha)
- CEBPB (CCAAT enhancer binding protein beta)
- CMA1 (chymase 1)
- CCR3 (C-C motif chemokine receptor 3)
- COL3A1 (collagen type III alpha 1 chain)
- CSF2 (colony stimulating factor 2)
- CSF3 (colony stimulating factor 3)
- CCN2 (cellular communication network factor 2)
- CFD (complement factor D)
- DSP (desmoplakin)
- EDN1 (endothelin 1)
- EGF (epidermal growth factor)
- ELN (elastin)
- FGF1 (fibroblast growth factor 1)
- FGF2 (fibroblast growth factor 2)
- FGF7 (fibroblast growth factor 7)
- MTOR (mechanistic target of rapamycin kinase)
- FYN (FYN proto-oncogene, Src family tyrosine kinase)
- CXCL2 (C-X-C motif chemokine ligand 2)
- HGF (hepatocyte growth factor)
- HMGB1 (high mobility group box 1)
- HMOX1 (heme oxygenase 1)
- IGF1 (insulin like growth factor 1)
- IL4 (interleukin 4)
- IL5 (interleukin 5)
- IL6 (interleukin 6)
- IL12B (interleukin 12B)
- IL13 (interleukin 13)
- LAMB1 (laminin subunit beta 1)
- SMAD7 (SMAD family member 7)
- MECP2 (methyl-CpG binding protein 2)
- MMP2 (matrix metallopeptidase 2)
- MMP9 (matrix metallopeptidase 9)
- NFE2L2 (NFE2 like bZIP transcription factor 2)
- PDGFA (platelet derived growth factor subunit A)
- PDGFB (platelet derived growth factor subunit B)
- PTX3 (pentraxin 3)
- CCL2 (C-C motif chemokine ligand 2)
- CCL3 (C-C motif chemokine ligand 3)
- CCL4 (C-C motif chemokine ligand 4)
- CCL5 (C-C motif chemokine ligand 5)
- CCL11 (C-C motif chemokine ligand 11)
- SKIL (SKI like proto-oncogene)
- SOD1 (superoxide dismutase 1)
- SOD3 (superoxide dismutase 3)
- SPP1 (secreted phosphoprotein 1)
- STAT3 (signal transducer and activator of transcription 3)
- STAT6 (signal transducer and activator of transcription 6)
- TGFA (transforming growth factor alpha)
- TGFB1 (transforming growth factor beta 1)
- TIMP1 (TIMP metallopeptidase inhibitor 1)
- ADIPOQ (adiponectin, C1Q and collagen domain containing)
- FAM13A (family with sequence similarity 13 member A)
- GREM1 (gremlin 1, DAN family BMP antagonist)
- CYSLTR2 (cysteinyl leukotriene receptor 2)
- MIR101-1 (microRNA 101-1)
- MIR10A (microRNA 10a)
- MIR122 (microRNA 122)
- MIR125A (microRNA 125a)
- MIR140 (microRNA 140)
- MIR200C (microRNA 200c)
- MIR26B (microRNA 26b)
- MIR29C (microRNA 29c)
- MIR30A (microRNA 30a)
- MIR326 (microRNA 326)
- MIR345 (microRNA 345)
- MIR378A (microRNA 378a)
- MIR425 (microRNA 425)
- CCR2 (C-C motif chemokine receptor 2)

Score below 0.1, mostly text-mined (8):
IRF5, MS4A1, TNFRSF8, CXCR1, CXCR2, STAT4, NLRP1, KRT20

UMLS: C4721507
